negative regulation of fatty acid metabolic process
Sus scrofa, Gene Ontology annotations

Any process that stops, prevents, or reduces the frequency, rate or extent of the chemical reactions and pathways involving fatty acids.

Identifier: GO:0045922
Synonyms: down regulation of fatty acid metabolic process; down-regulation of fatty acid metabolic process; downregulation of fatty acid metabolic process; negative regulation of fatty acid metabolism
Parent terms: is a regulation of fatty acid metabolic process; is a negative regulation of lipid metabolic process; is a negative regulation of small molecule metabolic process
Regulates: negatively regulates fatty acid metabolic process
Child terms with annotated genes: negative regulation of fatty acid biosynthetic process (10); negative regulation of fatty acid oxidation (3)
Aspect: biological process
Evidence codes: IEA electronic annotation

Genes annotated directly (3):
- SLC22A13 (solute carrier family 22 member 13): involved in, IEA
- INS (insulin): involved in, IEA
- NCOR1 (nuclear receptor corepressor 1): involved in, IEA

Further genes annotated to more specific terms (13):
- ACACB (acetyl-CoA carboxylase beta)
- ANGPTL4 (angiopoietin like 4)
- APOC3 (apolipoprotein C3)
- BRCA1 (BRCA1 DNA repair associated)
- COP1 (COP1 E3 ubiquitin ligase)
- DCAF5 (DDB1 and CUL4 associated factor 5)
- ERLIN2 (ER lipid raft associated 2)
- KIF12 (kinesin family member 12)
- KLHL25 (kelch like family member 25)
- SIRT4 (sirtuin 4)
- SOX9 (SRY-box transcription factor 9)
- UBR4 (ubiquitin protein ligase E3 component n-recognin 4)
- WDTC1 (WD and tetratricopeptide repeats 1)
